# renal inner medulla development (GO:0072053)

Organism: Rattus norvegicus
Source: miEAA, GO Annotations indirect mature

microRNAs (1):
- rno-miR-200a-3p
